Organism: Mus musculus
Source: miEAA, miRPathDB GO Biological process mature

microRNAs (5):
- mmu-miR-222-3p
- mmu-miR-142a-5p
- mmu-miR-206-3p
- mmu-miR-186-5p
- mmu-miR-1a-3p

microRNA set: DNA replication
